G70375MX
Homo sapiens, Enrichr library GlyGen Glycosylated Proteins 2022

Set type: proteins carrying a glycan
Resource: https://www.glygen.org/

Genes (54):
- AMBP (alpha-1-microglobulin/bikunin precursor)
- ASAH1 (N-acylsphingosine amidohydrolase 1)
- BACE1 (beta-secretase 1)
- BGN (biglycan)
- BMPR2 (bone morphogenetic protein receptor type 2)
- C3 (complement C3)
- CGA (glycoprotein hormones, alpha polypeptide)
- CGB3 (chorionic gonadotropin subunit beta 3)
- CNTN4 (contactin 4)
- COL12A1 (collagen type XII alpha 1 chain)
- COL6A2 (collagen type VI alpha 2 chain)
- COL6A3 (collagen type VI alpha 3 chain)
- CPD (carboxypeptidase D)
- CSN1S1 (casein alpha s1)
- DPEP1 (dipeptidase 1)
- DSG2 (desmoglein 2)
- EGFR (epidermal growth factor receptor)
- EMSY (EMSY transcriptional repressor, BRCA2 interacting)
- EPCAM (epithelial cell adhesion molecule)
- EPO (erythropoietin)
- F2 (coagulation factor II, thrombin)
- FBN1 (fibrillin 1)
- FN1 (fibronectin 1)
- FSTL1 (follistatin like 1)
- FUCA1 (alpha-L-fucosidase 1)
- GOLM1 (golgi membrane protein 1)
- HPX (hemopexin)
- HS2ST1 (heparan sulfate 2-O-sulfotransferase 1)
- IL1RAP (interleukin 1 receptor accessory protein)
- LAMA5 (laminin subunit alpha 5)
- LAMC1 (laminin subunit gamma 1)
- LAMP1 (lysosome associated membrane protein 1)
- LAMP2 (lysosome associated membrane protein 2)
- LMBRD1 (LMBR1 domain containing 1)
- LRG1 (leucine rich alpha-2-glycoprotein 1)
- LRP10 (LDL receptor related protein 10)
- LUM (lumican)
- MGMT (O-6-methylguanine-DNA methyltransferase)
- NSUN2 (NOP2/Sun RNA methyltransferase 2)
- OLFML3 (olfactomedin like 3)
- PIGR (polymeric immunoglobulin receptor)
- PIP (prolactin induced protein)
- PON2 (paraoxonase 2)
- POSTN (periostin)
- PTPRC (protein tyrosine phosphatase receptor type C)
- RPN2 (ribophorin II)
- SCG3 (secretogranin III)
- SERPINA1 (serpin family A member 1)
- SPARC (secreted protein acidic and cysteine rich)
- THBS1 (thrombospondin 1)
- TIGD6 (tigger transposable element derived 6)
- TIMP1 (TIMP metallopeptidase inhibitor 1)
- TMED7 (transmembrane p24 trafficking protein 7)
- TPP1 (tripeptidyl peptidase 1)
